Set: mitochondrial genome maintenance
Species: Homo sapiens
Database: Harmonizome dataset GO Biological Process Annotations 2023
Description: The maintenance of the structure and integrity of the mitochondrial genome; includes replication and segregation of the mitochondrial chromosome. (Gene Ontology, GO_0000002)
Link: http://amigo.geneontology.org/amigo/term/GO_0000002
Set type: biological process
Association: gene-biological process associations from curated gene annotations
Measurement: association by literature curation

Genes (12):
AKT3, LONP1, MEF2A, MGME1, MPV17, OPA1, PARP1, SLC25A33, SLC25A36, SLC25A4, TOP3A, TYMP
